Organism: Homo sapiens
Source: Enrichr library ARCHS4 IDG Coexp
Set type: genes whose expression correlates most with the named gene across public RNA-seq samples
Resource: http://amp.pharm.mssm.edu/archs4

Genes (299):
ABCB10P4, AC004692.5, AC009961.2, AC010468.1, AC013262.1, AC079922.2, AC092646.2, AC093106.4, AC097523.1, ACSM3, ADAM28, AIF1, AL049794.1, ALG10B, ANGPT1, ANXA1, AP000797.2, APOL4, ARHGDIB, ATG3, ATP5PDP1, BTF3P10, C1orf162, C8orf44, C8orf44-SGK3,
CALHM6, CARD16, CASP1, CAT, CD164, CD40, CD58, CD74, CD86, CEP76, CERKL, CHRFAM7A, CLEC9A, CNOT10, COMMD3, COMMD3-BMI1, CPED1, CR1L, CREG1, CTB-1048E9.7, CTC-435M10.3, CTC-451P13.1, CTCFL, CTD-2073O6.1, CTD-2184D3.1,
CTD-2290C23.1, CTD-3035D6.1, CYSLTR2, DNAAF10, DSCR8, DUTP6, EEF1A1P1, EEF1A1P11, EEF1A1P13, EEF1A1P14, EEF1A1P16, EEF1A1P19, EEF1A1P22, EEF1A1P25, EEF1A1P4, EEF1A1P42, EEF1A1P9, EEF1GP2, EEF1GP5, EEF1GP8, EIF3E, EIF4A2P1, EIF4A2P4, ELMO1, ERMAP,
FABP5P10, FAM30B, FAM30C, FCER1A, FGF16, FTH1P12, FTH1P23, FTH1P4, FTH1P8, GAPDHP32, GAPT, GATA1, GCSAML, GFI1B, GPAT3, GPR183, GTSF1, GUCY1A1, GYPA, H3-3B, HACD4, HACL1, HBBP1, HBG2, HEMGN,
HHEX, HLA-DMA, HLA-DOA, HLA-DPA1, HLA-DPB1, HLA-DQA2, HLA-DQB1, HLA-DRA, HLA-DRB3, HLA-DRB6, HLA-DRB7, HOXA3, HSP90B3P, HTRA4, HUS1, ICAM4, IGHEP2, IL18, IQGAP2, KRTAP12-2, KRTAP12-3, KRTAP26-1, LHFPL5, LIAS, LRRC70,
LRRC75A, MAT2B, MBLAC2, MED12L, MEIS1, MPP1, MRPL16, MTCO1P53, MTND4P10, N4BP2L1, NACA3P, NFE2, NIPSNAP3A, NMI, NOG, NPM1P18, NPM1P33, NPM1P34, NPM1P50, OR51B4, PIM1, POU5F2, PPCS, PPIAP21, PSME2P2,
PYROXD1, RBMXP1, RHAG, RHOXF2, RP1-228H13.1, RP11-100N21.1, RP11-104D3.2, RP11-108O10.8, RP11-111F16.2, RP11-118F2.2, RP11-118H4.1, RP11-151F5.2, RP11-163G10.2, RP11-16F15.2, RP11-214O14.1, RP11-215A21.2, RP11-226E21.4, RP11-234A1.1, RP11-267J23.1, RP11-287D1.3, RP11-289K10.1, RP11-307A17.2, RP11-30K9.1, RP11-330L19.2, RP11-339A7.1,
RP11-343H5.4, RP11-353H3.1, RP11-392P7.1, RP11-395C3.1, RP11-40H20.5, RP11-420H19.3, RP11-420K14.2, RP11-439L8.2, RP11-452G18.1, RP11-466F5.4, RP11-490K7.1, RP11-492M23.2, RP11-537I16.2, RP11-572P18.1, RP11-613M5.2, RP11-615I16.1, RP11-62E14.2, RP11-630I5.1, RP11-692N5.2, RP11-69L16.5, RP11-734J24.1, RP11-771F20.1, RP11-778D9.4, RP11-7D5.2, RP11-85G20.1,
RP11-864G5.1, RP3-455J7.3, RP4-765C7.2, RP5-1056L3.3, RPL12P18, RPL15P18, RPL15P2, RPL21P103, RPL21P111, RPL21P129, RPL21P131, RPL21P134, RPL21P17, RPL21P18, RPL21P28, RPL21P33, RPL21P43, RPL21P67, RPL21P8, RPL23AP20, RPL23AP35, RPL23AP58, RPL31P50, RPL34P26, RPL3P1,
RPL3P12, RPL3P2, RPL3P3, RPL3P6, RPL3P7, RPL5P22, RPL5P23, RPL5P3, RPL5P32, RPL5P35, RPL5P8, RPL7, RPL7P1, RPL7P10, RPL7P12, RPL7P13, RPL7P15, RPL7P19, RPL7P20, RPL7P23, RPL7P24, RPL7P25, RPL7P26, RPL7P27, RPL7P32,
RPL7P36, RPL7P37, RPL7P38, RPL7P44, RPL7P47, RPL7P48, RPL7P51, RPL7P56, RPL7P58, RPL7P59, RPL7P6, RPL7P8, RPL9P18, RPL9P3, RPS11P7, RPS15P5, RPS19P3, RPS3AP25, RPS3AP26, RPS3AP39, RPS3AP4, RPS3AP47, RPS3AP49, RPS3AP5, RPS3P6,
RPS4XP5, RPS6P25, SFT2D1, SH3BGRL, SLC25A5P3, SNRPEP2, SSX1, STARD8, STOM, SUMO1P3, SVOPL, SYPL1, TAL1, TPH2, TYW1, WASHC3, WDSUB1, WTAP, ZNF257, ZNF285, ZNF366, ZNF480, ZNF662, ZNF829

Gene list: CLIC2 IDG ionchannel ARCHS4 coexpression
